laryngeal carcinoma
Rattus norvegicus, Alliance of Genome Resources disease annotations

A larynx cancer that has material basis in epithelial cells.

Identifier: DOID:2600
Synonyms: carcinoma of larynx
Parent terms: is a larynx cancer; is a carcinoma
Child terms with annotated genes: laryngeal squamous cell carcinoma (24)
Evidence codes: IEA electronic annotation

Associated genes (8):
- Ackr3 (atypical chemokine receptor 3): marker via orthology, IEA based on ACKR3 (Hsa)
- Cttn (cortactin): marker via orthology, IEA based on CTTN (Hsa)
- Cxcr4 (C-X-C motif chemokine receptor 4): marker via orthology, IEA based on CXCR4 (Hsa)
- Kmt2c (lysine methyltransferase 2C): marker via orthology, IEA based on KMT2C (Hsa)
- Socs1 (suppressor of cytokine signaling 1): marker via orthology, IEA based on SOCS1 (Hsa)
- Traf6 (TNF receptor associated factor 6): marker via orthology, IEA based on TRAF6 (Hsa)
- Ubr5 (ubiquitin protein ligase E3 component n-recognin 5): marker via orthology, IEA based on UBR5 (Hsa)
- Xrcc1 (X-ray repair cross complementing 1): implicated via orthology, IEA based on XRCC1 (Hsa)

Further genes annotated to more specific terms (23):
- Ada (adenosine deaminase)
- Cat (catalase)
- Cdc73 (cell division cycle 73)
- Cdkn1a (cyclin-dependent kinase inhibitor 1A)
- Egfr (epidermal growth factor receptor)
- Erbb2 (erb-b2 receptor tyrosine kinase 2)
- Erbb3 (erb-b2 receptor tyrosine kinase 3)
- Erbb4 (erb-b2 receptor tyrosine kinase 4)
- Foxl2 (forkhead box L2)
- Gpx1 (glutathione peroxidase 1)
- Map2k4 (mitogen activated protein kinase kinase 4)
- Mir136 (microRNA 136)
- Mir31 (microRNA 31)
- Mlh1 (mutL homolog 1)
- Mmp2 (matrix metallopeptidase 2)
- Msh2 (mutS homolog 2)
- Nat1 (N-acetyltransferase 1)
- Nat2 (N-acetyltransferase 2)
- Nat3 (N-acetyltransferase 3)
- Plcg1 (phospholipase C, gamma 1)
- Ptger2 (prostaglandin E receptor 2)
- Rela (RELA proto-oncogene, NF-kB subunit)
- Xdh (xanthine dehydrogenase)
